Set: MP_ABNORMAL_SKIN_SEBACEOUS_GLAND_MORPHOLOGY
Species: Mus musculus
Database: MSigDB 2026.2.Mm, Mammalian Phenotype Ontology
Description: any structural anomaly of the holocrine glands of the dermis that secrete sebum into the hair follicles
Exact source: MP:0009535

Members (23):
Cidea, Twist2, Bmal1, Hr, Edar, Traf6, Far2, Braf, Ppp1r13l, Edaradd, Fign, Acer1, Hsd3b6, Soat1, Sod1, Tgfa, Eda, Scd1, Awat2, Ash1l, Awat1, Ctnnb1, Adam17
